Set: axial mesoderm formation
Species: Danio rerio
Database: FishEnrichr library Phenotype GeneRIF Predicted zscore
Set type: genes predicted for the term from their co-expression with genes already linked to it

Genes (105):
actl6a, ajuba, akap12b, alcamb, apela, arf1, bms1, ccnd1, cdkn1ca, cdx1a, cdx4, cers2b, crabp2b, cxcl12b, cyp26a1, cyp2aa9, ddx27, ddx39ab, dkc1, dlc, dld, dlx3b, dpy30, dvl2, efnb2b,
elavl1a, etv4, ewsr1a, fbl, fezf2, fgf3, fgf8a, fgfr1a, foxc1a, foxi1, frem1b, fzd7a, fzd7b, gar1, gbx1, gpc4, greb1, gsc, gspt1l, hdac1, her1, her7, her8a, hes3, hes6,
hoxb1a, hoxc9a, hoxd4a, hspb1, id1, igf2bp1, irx7, ism1, kri1, lama1, lamb1a, lfng, lft1, meox1, metap2b, msgn1, myf5, neurog1, nkx2.7, nog1, nom1, nop10, nucleolin, nusap1, olig4,
panx1a, pes1, polr1d, prim1, rarab, rax, rbmx, ripply1, ror2, rps19, ruvbl2, ryk, sae1, sec31a, selenoh, sfrp1a, smarca4a, smo, snai1a, snu13b, ssrp1a, tbx16, tfap2a, vangl2, wls,
wnt3a, wnt5b, yap1, ybx1, znf503
